# mitochondrial RNA catabolic process

Organism: Canis lupus familiaris
Source: Gene Ontology annotations
Aspect: biological process
Evidence codes: IBA biological aspect of ancestor; IEA electronic annotation

The chemical reactions and pathways resulting in the breakdown of RNA transcribed from the mitochondrial genome and occurring in the mitochondrion.

Genes annotated directly (3):
- C1QBP (complement C1q binding protein): involved in, IBA
- PNPT1 (polyribonucleotide nucleotidyltransferase 1): involved in, IEA
- SUPV3L1 (Suv3 like RNA helicase): involved in, IEA

Further genes annotated to more specific terms (2):
- PDE12 (phosphodiesterase 12)
- REXO2 (RNA exonuclease 2)

Identifier: GO:0000957
Parent terms: is a mitochondrial RNA metabolic process; is a RNA catabolic process
Child terms with annotated genes: mitochondrial mRNA catabolic process (3); mitochondrial RNA surveillance (2)
